Organism: Drosophila melanogaster
Source: FlyBase gene groups

Members (14):
Herc4 HUWE1 CG5087 CG3356 ctrip Hecw hyd Ube3a Su(dx) CG4238 Nedd4 Smurf HERC2 Ufd4

Gene group: Hect ubiquitin ligases (E3-HECT)
Identifier: FBgg0000118
Parent terms: subgroup of E3 ubiquitin ligases (E3)
